AGPAT1 (Homo sapiens): relations recorded in curated interaction databases

AGPAT1 interacts with A2M (BioGRID) [PMID 33961781]; A2ML1 (BioGRID) [PMID 33961781]; ACP7 (BioGRID) [PMID 33961781]; AHNAK2 (BioGRID) [PMID 33961781]; AKR1B10 (BioGRID) [PMID 33961781]; ALB (BioGRID) [PMID 33961781]; ALDH3A1 (BioGRID) [PMID 33961781]; ALOX12B (BioGRID) [PMID 33961781]; ALPG (BioGRID) [PMID 33961781]; ANPEP (BioGRID) [PMID 34709727]; ANXA8 (BioGRID) [PMID 33961781]; APCS (BioGRID) [PMID 33961781]; APEX1 (BioGRID) [PMID 28986522]; APOA1 (BioGRID/HPRD) [PMID 15174051, 33961781]; APOA2 (BioGRID) [PMID 33961781]; APOBEC3A (BioGRID) [PMID 33961781]; APOC1 (HPRD) [PMID 15174051]; APOC3 (HPRD) [PMID 15174051]; APOH (BioGRID) [PMID 33961781]; ARF6 (BioGRID) [PMID 34079125]; ARHGDIB (BioGRID) [PMID 33961781]; ATP12A (BioGRID) [PMID 33961781]; ATP2A1 (BioGRID) [PMID 34079125]; B3GAT1 (BioGRID) [PMID 34079125]; BAG3 (BioGRID) [PMID 23824909].
AGPAT1 interacts with BCAP31 (BioGRID) [PMID 34079125]; BTNL2 (BioGRID) [PMID 33961781]; C11orf52 (BioGRID) [PMID 34079125]; C1QA (HPRD) [PMID 15174051]; C1QC (BioGRID/HPRD) [PMID 15174051, 33961781]; C1orf54 (BioGRID) [PMID 33961781]; C3 (BioGRID) [PMID 33961781]; C3orf52 (BioGRID) [PMID 33961781]; C4BPA (BioGRID) [PMID 33961781]; C5 (BioGRID) [PMID 33961781]; C5AR2 (IntAct/BioGRID) [PMID 28514442]; C8G (BioGRID) [PMID 33961781]; C9 (BioGRID) [PMID 33961781]; CALML3 (BioGRID) [PMID 33961781]; CALML5 (BioGRID) [PMID 33961781]; CBR1 (BioGRID) [PMID 33961781]; CD160 (BioGRID) [PMID 33961781]; CD47 (BioGRID) [PMID 33961781]; CFB (BioGRID) [PMID 33961781]; CFH (BioGRID) [PMID 33961781]; CFHR1 (BioGRID) [PMID 33961781]; CFI (BioGRID) [PMID 33961781]; CHMP4C (BioGRID) [PMID 31586073]; CKAP4 (BioGRID) [PMID 33961781, 34079125]; CLEC4E (BioGRID) [PMID 33961781].
AGPAT1 interacts with CLIC3 (BioGRID) [PMID 33961781]; CLIP1 (BioGRID) [PMID 33961781]; CLPP (BioGRID) [PMID 32628020]; CLU (HPRD) [PMID 15174051]; CNMD (HPRD) [PMID 15174051]; COIL (BioGRID) [PMID 34079125]; CP (BioGRID/HPRD) [PMID 15174051, 33961781]; CRP (BioGRID) [PMID 33961781]; CRYAB (BioGRID) [PMID 33961781]; CRYBG1 (BioGRID) [PMID 33961781]; CST11 (BioGRID) [PMID 33961781]; CTSG (BioGRID) [PMID 33961781]; CTSL (HPRD) [PMID 15174051]; CYB5A (BioGRID) [PMID 33961781]; CYB5R2 (BioGRID) [PMID 33961781]; DBNL (BioGRID) [PMID 33961781]; DNTT (HPRD) [PMID 15174051]; DPEP2 (BioGRID) [PMID 33961781]; DPP4 (BioGRID) [PMID 34709727]; DSG3 (BioGRID) [PMID 33961781]; EFNA2 (BioGRID) [PMID 33961781]; EHD1 (BioGRID) [PMID 33961781]; ELAVL1 (BioGRID) [PMID 19322201]; ELOVL5 (BioGRID) [PMID 34079125]; EMD (BioGRID) [PMID 34079125].
AGPAT1 interacts with ENDOU (BioGRID) [PMID 33961781]; ENPP7 (BioGRID) [PMID 33961781]; EPS8L1 (BioGRID) [PMID 33961781]; ERGIC1 (BioGRID) [PMID 34079125]; EVPL (BioGRID) [PMID 33961781]; F2 (BioGRID) [PMID 33961781]; FAM83C (HPRD) [PMID 15174051]; FERMT1 (BioGRID) [PMID 33961781]; FGA (BioGRID/HPRD) [PMID 15174051, 33961781]; FGB (BioGRID) [PMID 33961781]; FGG (BioGRID) [PMID 33961781]; FIBIN (BioGRID) [PMID 33961781]; FN1 (BioGRID/HPRD) [PMID 15174051, 33961781]; GC (BioGRID) [PMID 33961781]; GGH (BioGRID) [PMID 33961781]; GJD3 (BioGRID) [PMID 34079125]; GM2A (BioGRID) [PMID 33961781]; GPX3 (BioGRID) [PMID 33961781]; GSDMA (BioGRID) [PMID 33961781]; GSTM5 (BioGRID) [PMID 33961781]; H1-5 (BioGRID) [PMID 33961781]; H2AC11 (BioGRID) [PMID 33961781]; H2AC13 (BioGRID) [PMID 33961781]; H2AC15 (BioGRID) [PMID 33961781]; H2AC16 (BioGRID) [PMID 33961781].
AGPAT1 interacts with H2AC17 (BioGRID) [PMID 33961781]; H2AX (BioGRID) [PMID 33961781]; H3-7 (BioGRID) [PMID 33961781]; HAL (BioGRID) [PMID 33961781]; HAVCR2 (IntAct/BioGRID) [PMID 28514442, 33961781]; HEPHL1 (BioGRID) [PMID 33961781]; HK3 (BioGRID) [PMID 33961781]; HMOX1 (BioGRID) [PMID 33961781]; HNF4A (BIND) [PMID 14988562]; HP (BioGRID) [PMID 33961781]; HPX (BioGRID) [PMID 33961781]; HRG (BioGRID) [PMID 33961781]; HSD17B11 (BioGRID) [PMID 34079125]; HSD3B7 (BioGRID) [PMID 34079125]; HSF1 (BioGRID) [PMID 36339263]; IDH2 (BioGRID) [PMID 33961781]; IDS (BioGRID) [PMID 33961781]; IFI16 (BioGRID) [PMID 33961781]; IGHM (BioGRID) [PMID 33961781]; IGKC (HPRD) [PMID 15174051]; IGLC2 (BioGRID) [PMID 33961781]; IGLL5 (BioGRID) [PMID 33961781]; IL1RN (BioGRID) [PMID 33961781]; IL36A (BioGRID) [PMID 33961781]; IL36G (BioGRID) [PMID 33961781].
AGPAT1 interacts with IL36RN (BioGRID) [PMID 33961781]; IMMP2L (IntAct/BioGRID) [PMID 31617661]; ISLR (BioGRID) [PMID 33961781]; ITGAM (BioGRID) [PMID 33961781]; ITIH1 (BioGRID) [PMID 33961781]; ITIH2 (BioGRID) [PMID 33961781]; ITIH4 (BioGRID) [PMID 33961781]; IVL (BioGRID) [PMID 33961781]; KLK10 (BioGRID) [PMID 33961781]; KLK15 (BioGRID) [PMID 33961781]; KLK6 (BioGRID) [PMID 33961781]; KLRC1 (BioGRID) [PMID 33961781]; KLRD1 (BioGRID) [PMID 33961781]; KNG1 (BioGRID) [PMID 33961781]; KRT1 (HPRD) [PMID 15174051]; KRT16 (HPRD) [PMID 15174051]; KRT9 (HPRD) [PMID 15174051]; KYNU (BioGRID) [PMID 33961781]; LCN2 (BioGRID) [PMID 33961781]; LCP1 (BioGRID) [PMID 33961781]; LDLRAD1 (BioGRID) [PMID 33961781]; LGALS7 (BioGRID) [PMID 33961781]; LGALS7B (BioGRID) [PMID 33961781]; LRG1 (BioGRID) [PMID 33961781]; LTF (BioGRID) [PMID 33961781].
AGPAT1 interacts with LY6H (BioGRID) [PMID 33961781]; LY86 (BioGRID) [PMID 33961781]; MACF1 (HPRD) [PMID 15174051]; MACROH2A1 (BioGRID) [PMID 33961781]; MARCKS (BioGRID) [PMID 34079125]; MEOX2 (IntAct/BioGRID) [PMID 25416956]; MFAP4 (BioGRID) [PMID 33961781]; MNDA (BioGRID) [PMID 33961781]; MOCOS (HPRD) [PMID 15174051]; MOV10 (BioGRID) [PMID 22658674]; MPO (BioGRID) [PMID 33961781]; MYC (IntAct) [PMID 21150319]; NAGA (BioGRID) [PMID 33961781]; NAGK (BioGRID) [PMID 33961781]; NAPA (BioGRID) [PMID 33961781]; NCCRP1 (BioGRID) [PMID 33961781]; NDRG2 (BioGRID) [PMID 33961781]; NIBAN2 (BioGRID) [PMID 33961781]; NLRP1 (HPRD) [PMID 15174051]; NT5C3A (BioGRID) [PMID 33961781]; NXF1 (BioGRID) [PMID 22658674]; OBSL1 (BioGRID) [PMID 31343991]; ORM1 (BioGRID) [PMID 33961781]; OTULINL (BioGRID) [PMID 31056421]; OXSR1 (BioGRID) [PMID 33961781].
AGPAT1 interacts with P2RX2 (BioGRID) [PMID 33961781]; PDE4B (HPRD) [PMID 15174051]; PLA2G4B (BioGRID) [PMID 33961781]; PLA2G4D (BioGRID) [PMID 33961781]; PLD3 (BioGRID) [PMID 35007762]; PLG (BioGRID) [PMID 33961781]; POF1B (BioGRID) [PMID 33961781]; POLR3G (HPRD) [PMID 15174051]; POMK (IntAct/BioGRID) [PMID 32707033]; PPIA (BioGRID) [PMID 33961781]; PPIB (BioGRID) [PMID 33961781]; PPIC (BioGRID) [PMID 33961781]; PPL (BioGRID) [PMID 33961781]; PPP2R5A (BioGRID) [PMID 33961781]; PPP2R5B (BioGRID) [PMID 33961781]; PPP2R5C (BioGRID) [PMID 33961781]; PPP2R5D (BioGRID) [PMID 33961781]; PRSS27 (BioGRID) [PMID 33961781]; PRTN3 (BioGRID) [PMID 33961781]; PSCA (BioGRID) [PMID 33961781]; PSMD10 (BioGRID) [PMID 33961781]; PTCH1 (BioGRID) [PMID 33961781]; PTPN5 (HPRD) [PMID 15174051]; PYCARD (BioGRID) [PMID 33961781]; QDPR (HPRD) [PMID 15174051].
AGPAT1 interacts with RAB14 (BioGRID) [PMID 33961781]; RAB38 (BioGRID) [PMID 33961781]; RAB5B (BioGRID) [PMID 33961781]; RAB5C (BioGRID) [PMID 34079125]; RABEPK (HPRD) [PMID 15174051]; RAMP3 (BioGRID) [PMID 33961781]; RAP1B (BioGRID) [PMID 33961781]; RDH12 (BioGRID) [PMID 33961781]; RHOA (BioGRID) [PMID 31871319, 33961781]; RHOF (BioGRID) [PMID 31871319]; RNASE7 (BioGRID) [PMID 33961781]; RNASEH2A (IntAct/BioGRID) [PMID 26186194, 28514442, 33961781]; RPN1 (BioGRID) [PMID 34079125]; RPN2 (BioGRID) [PMID 34079125]; RPS4Y1 (BioGRID) [PMID 33961781]; RPS6KA1 (BioGRID) [PMID 31678930]; RPS6KA2 (BioGRID) [PMID 31678930]; RPS6KA3 (BioGRID) [PMID 31678930]; S100A2 (BioGRID) [PMID 33961781]; S100A7 (BioGRID) [PMID 33961781]; S100A7A (BioGRID) [PMID 33961781]; S100A8 (BioGRID) [PMID 33961781]; S100A9 (BioGRID) [PMID 33961781]; S100P (BioGRID) [PMID 33961781]; SAFB2 (HPRD) [PMID 15174051].
AGPAT1 interacts with SBDS (BioGRID) [PMID 33961781]; SBSN (BioGRID) [PMID 33961781]; SCEL (BioGRID) [PMID 33961781]; SDR9C7 (BioGRID) [PMID 33961781]; SEC61B (BioGRID) [PMID 34079125]; SEC62 (BioGRID) [PMID 34079125]; SERPINA1 (BioGRID) [PMID 33961781]; SERPINA3 (BioGRID) [PMID 33961781]; SERPINA9 (BioGRID) [PMID 33961781]; SERPINB13 (BioGRID) [PMID 33961781]; SERPINB2 (BioGRID) [PMID 33961781]; SERPINB3 (BioGRID) [PMID 33961781]; SERPINB4 (BioGRID) [PMID 33961781]; SERPINB7 (BioGRID) [PMID 33961781]; SERPIND1 (BioGRID) [PMID 33961781]; SERPINF1 (BioGRID) [PMID 33961781]; SERPINF2 (BioGRID) [PMID 33961781]; SERPING1 (BioGRID) [PMID 33961781]; SERTAD3 (HPRD) [PMID 15174051]; SETX (HPRD) [PMID 15174051]; SFN (BioGRID) [PMID 33961781]; SFTPC (BioGRID) [PMID 33961781]; SSR1 (BioGRID) [PMID 34079125]; STAT3 (BioGRID) [PMID 33961781]; STEAP4 (BioGRID) [PMID 33961781].
AGPAT1 interacts with STOM (BioGRID) [PMID 33961781]; SULT2B1 (BioGRID) [PMID 33961781]; SYNE3 (BioGRID) [PMID 34079125]; TCTN1 (BioGRID) [PMID 33961781]; TCTN2 (IntAct/BioGRID) [PMID 26638075]; TF (BioGRID) [PMID 33961781]; TFCP2 (BioGRID) [PMID 31501420]; TGM1 (BioGRID) [PMID 33961781]; TGM3 (BioGRID) [PMID 33961781]; TIGAR (BioGRID) [PMID 33961781]; TJP2 (BioGRID) [PMID 33961781]; TMEM216 (IntAct/BioGRID) [PMID 26638075]; TMEM25 (BioGRID) [PMID 33961781]; TMEM40 (BioGRID) [PMID 33961781]; TMEM87A (BioGRID) [PMID 33961781]; TMPRSS4 (BioGRID) [PMID 34709727]; TMT1A (BioGRID) [PMID 34079125]; TNFRSF17 (IntAct/BioGRID) [PMID 28514442]; TNS3 (HPRD) [PMID 15174051]; TREH (HPRD) [PMID 15174051]; TREX2 (BioGRID) [PMID 33961781]; TRIM25 (BioGRID) [PMID 29117863]; TRIM29 (BioGRID) [PMID 33961781]; TRIM67 (BioGRID) [PMID 36215168]; TTR (BioGRID/HPRD) [PMID 15174051, 33961781].
AGPAT1 interacts with TXNDC2 (HPRD) [PMID 15174051]; TYMP (BioGRID) [PMID 33961781]; UGP2 (BioGRID) [PMID 33961781]; UPF2 (BioGRID) [PMID 15231747]; VIM (BioGRID) [PMID 33961781]; VIRMA (BioGRID) [PMID 29507755]; VTN (BioGRID) [PMID 33961781]; WTAP (IntAct/BioGRID) [PMID 29507755]; YAP1 (BioGRID) [PMID 31501420]; ZBTB33 (HPRD) [PMID 15174051]; ZNF185 (BioGRID) [PMID 33961781].